TG(20:3n6/20:0/22:4(7Z,10Z,13Z,16Z))
Homo sapiens, Harmonizome dataset HMDB Metabolites of Enzymes

Link: http://www.hmdb.ca/metabolites/HMDB53704
Set type: metabolite
Association: protein-metabolite associations by manual literature curation
Measurement: association by literature curation

Genes (34):
- PLB1 (phospholipase B1)
- LPL (lipoprotein lipase)
- MOGAT1 (monoacylglycerol O-acyltransferase 1)
- PNLIPRP2 (pancreatic lipase related protein 2 (gene/pseudogene))
- LIPF (lipase F, gastric type)
- LIPA (lipase A, lysosomal acid type)
- MGLL (monoglyceride lipase)
- PNLIPRP1 (pancreatic lipase related protein 1)
- PNPLA4 (patatin like domain 4, phospholipase and triacylglycerol lipase)
- CES1 (carboxylesterase 1)
- DGAT1 (diacylglycerol O-acyltransferase 1)
- APOA5 (apolipoprotein A5)
- APOA4 (apolipoprotein A4)
- PNLIP (pancreatic lipase)
- CPT1B (carnitine palmitoyltransferase 1B)
- APOE (apolipoprotein E)
- MTTP (microsomal triglyceride transfer protein)
- PNPLA3 (patatin like domain 3, 1-acylglycerol-3-phosphate O-acyltransferase)
- APOB (apolipoprotein B)
- CPT2 (carnitine palmitoyltransferase 2)
- MOGAT2 (monoacylglycerol O-acyltransferase 2)
- DGAT2 (diacylglycerol O-acyltransferase 2)
- CEL (carboxyl ester lipase)
- SLC27A1 (solute carrier family 27 member 1)
- CD36 (CD36 molecule (CD36 blood group))
- P4HB (prolyl 4-hydroxylase subunit beta)
- LIPE (lipase E, hormone sensitive type)
- CPT1A (carnitine palmitoyltransferase 1A)
- LIPC (lipase C, hepatic type)
- MOGAT3 (monoacylglycerol O-acyltransferase 3)
- LIPG (lipase G, endothelial type)
- APOA1 (apolipoprotein A1)
- APOC3 (apolipoprotein C3)
- CETP (cholesteryl ester transfer protein)
